# Gata6

Organism: Mus musculus
Source: miEAA, miRTarBase mature

microRNAs (3):
mmu-miR-124-3p, mmu-miR-1264-3p, mmu-miR-181a-5p
